MP_ABNORMAL_RIB_DEVELOPMENT
Mus musculus, MSigDB 2026.2.Mm, Mammalian Phenotype Ontology

anomalous formation of the bones forming the bony wall of the chest

Exact source: MP:0002823

Members (18):
Meox1, Myf5, Tulp4, Vangl2, Kmt2a, Bmp5, Hes7, Fst, Myf6, Lfng, Rai1, Hoxc4, Psip1, Foxc1, Psen1, Nabp2, Hoxb8, Pitx2
